Curated Gene Ontology annotations of one organism
Evidence codes: ISS sequence or structural similarity

11-cis retinal binding (molecular function, GO:0005502)
- rho (Rhodopsin): enables, ISS

G protein-coupled photoreceptor activity (molecular function, GO:0008020)
- rho: enables, ISS

membrane (cellular component, GO:0016020)
- rho: located in, ISS

photoreceptor disc membrane (cellular component, GO:0097381)
- rho: located in, ISS

plasma membrane (cellular component, GO:0005886)
- rho: located in, ISS

G protein-coupled opsin signaling pathway (biological process, GO:0016056)
- rho: involved in, ISS

absorption of visible light (biological process, GO:0016038)
- rho: involved in, ISS

transducin-mediated opsin signaling pathway (biological process, GO:0141190)
- rho: involved in, ISS

Organism: Sarpa salpa
